BLOC-3 complex
Mus musculus, Gene Ontology annotations

A protein complex required for the biogenesis of specialized organelles of the endosomal-lysosomal system, such as melanosomes and platelet dense granules. The human complex contains the Hps1 and Hps4 proteins.

Identifier: GO:0031085
Parent terms: is a BLOC complex
Aspect: cellular component
Evidence codes: IBA biological aspect of ancestor; IEA electronic annotation; ISO sequence orthology; ISS sequence or structural similarity

Genes annotated directly (2):
- Hps1 (HPS1, biogenesis of lysosomal organelles complex 3 subunit 1): part of, ISS; IBA; ISO
- Hps4 (HPS4, biogenesis of lysosomal organelles complex 3 subunit 2): part of, ISS; IBA; IEA; ISO
